Set: axon guidance (GO:0007411)
Species: Caenorhabditis elegans
Database: WormEnrichr library GO Biological Process AutoRIF
Set type: genes linked to the term through PubMed papers that mention both

Genes (205):
pha-2 mak-2 dsh-1 plr-1 sax-1 unc-119 spon-1 unc-73 max-1 wrk-1 lig-4 mnm-2 prkl-1 mls-2 lin-11 eva-1 sax-3 lin-15B egl-5 gex-2 syd-1 unc-51 epi-1 sax-7 max-2
unc-71 pmk-3 unc-116 enu-3.1 stn-2 unc-18 vab-8 egl-15 ida-1 nab-1 str-2 lin-18 ten-1 unc-37 dpy-18 pak-1 mkk-4 chin-1 dlk-1 unc-14 nfm-1 unc-5 cdk-8 madd-2 ptr-10
let-92 ddr-1 hsp-90 lin-28 mab-20 unc-33 efn-4 cwn-1 gsa-1 unc-97 ast-1 ced-4 pxn-1 slt-1 let-23 cfz-2 paa-1 let-60 hif-1 daf-2 pha-4 rnf-1 unc-64 rib-2 col-99
B0280.11 rho-1 mig-15 let-19 unc-86 atg-18 rpm-1 dgn-1 unc-25 wsp-1 fsn-1 smp-1 pxn-2 ced-3 rab-5 egl-19 ehbp-1 unc-30 unc-2 mom-5 unc-44 egl-46 wve-1 unc-53 ebax-1
rac-2 seu-1 zag-1 clr-1 rab-3 mig-5 sid-1 igdb-2 hse-5 ceh-10 sma-9 xbp-1 lin-44 unc-52 rbr-2 bar-1 gpn-1 unc-130 sra-6 rig-6 age-1 glr-1 ced-10 ceh-22 vang-1
unc-129 unc-40 unc-68 lin-17 lin-23 plx-2 unc-6 unc-22 par-4 hrg-11.3 smp-2 daf-18 unc-42 unc-112 hlh-6 vab-2 zfp-1 ppm-1.A gex-3 mab-5 unc-31 bec-1 unc-34 cle-1 ddr-2
nud-1 nlg-1 lon-2 acr-5 nud-2 mig-2 sdn-1 aex-3 lin-14 unc-43 egl-10 daf-6 hlh-17 erm-1 egl-20 mig-14 sax-2 ina-1 drag-1 sur-6 unc-104 let-502 chst-1 F46C5.9 mpk-1
mig-10 cwn-2 rin-1 ykt-6 vab-19 mig-6 srb-6 vab-1 ptp-3 mrck-1 unc-115 hal-3 vab-7 lin-12 vem-1 atg-7 enu-3.6 hlh-14 clec-38 egl-1 unc-4 cam-1 dpy-21 glo-4 lin-45
lgg-1 nurf-1 lin-35 plx-1 vab-3
